Set: PMC10242642__F1
Species: Homo sapiens
Database: Harmonizome dataset PFOCR Pathway Figure Associations 2024
Description: SAMHD1 single nucleotide polymorphisms impact outcome in children with newly diagnosed acute myeloid leukemia (Pathway Figure Optical Character Recognition, )
Study: PMC10242642
Link: https://pfocr.wikipathways.org/figures/PMC10242642__F1.html
Set type: pathway
Association: protein-pathway associations extracted from figures in published literature
Measurement: association by literature curation

Genes (9):
- CDA (cytidine deaminase)
- CMPK1 (cytidine/uridine monophosphate kinase 1)
- DCK (deoxycytidine kinase)
- DCTD (dCMP deaminase)
- EFS (embryonal Fyn-associated substrate)
- NT5C2 (5'-nucleotidase, cytosolic II)
- RRM1 (ribonucleotide reductase catalytic subunit M1)
- RRM2 (ribonucleotide reductase regulatory subunit M2)
- SAMHD1 (SAM and HD domain containing deoxynucleoside triphosphate triphosphohydrolase 1)
